halazone
Homo sapiens, DSigDB

Evidence: PubChem bioassay activity

Targets (2):
- NFE2L2 (NFE2 like bZIP transcription factor 2): Potency 27.4727 uM; Ratio Potency (uM) 47.0148 uM
- AR (androgen receptor): Potency 54.8153 uM; AR Potency (uM) 56.9598 uM
